# MP:0011451 increased susceptibility to dopaminergic neuron neurotoxicity

Organism: Mus musculus
Source: Enrichr library MGI Mammalian Phenotype 2017
Set type: genes associated with a phenotype

Genes (11):
- Adcyap1 (adenylate cyclase activating polypeptide 1)
- Cx3cl1 (C-X3-C motif chemokine ligand 1)
- Cx3cr1 (C-X3-C motif chemokine receptor 1)
- Drd2 (dopamine receptor D2)
- Grn (granulin)
- Ndfip1 (Nedd4 family interacting protein 1)
- Ntrk2 (neurotrophic tyrosine kinase, receptor, type 2)
- Park7 (Parkinson disease (autosomal recessive, early onset) 7)
- Slc18a2 (solute carrier family 18 (vesicular monoamine), member 2)
- Slc22a3 (solute carrier family 22 (organic cation transporter), member 3)
- Ucp2 (uncoupling protein 2 (mitochondrial, proton carrier))
